# ChIP_NANOG_18700969

Organism: Homo sapiens
Source: Harmonizome dataset ESCAPE Omics Signatures of Genes and Proteins for Stem Cells
Set type: PubMedID
Association: gene-PubMedID associations by PubMedID of publication reporting gene signature
Measurement: association by data aggregation

Genes (272):
HOXA1, BPNT1, FZD5, DLL1, GRSF1, NANP, ACTN3, CSNK2A1, COMMD3, DDAH1, FGD1, TUBA4B, FUNDC1, CD38, THBS2, ENC1, SERINC5, LDHB, ENO1, PCDH8, PCYT1B, ID3, DPP4, SULF2, WWTR1,
GLUL, STAMBPL1, HMGA2, COBL, SYCP3, FN1, CRYZL1, PTGFRN, SLC68A1, MSX2, SCD, TMSB10, RBPJ, ERAS, ADAM17, FBXW11, SLC2A3, GSTA4, SNAI1, LRPAP1, BCL2L1, EPHX2, RALGPS2, ID1, ZBTB18,
RPIA, GTF3C6, SLC4A2, F11R, VIM, MOB4, TNFRSF19, MAP6, STK38L, ZFHX3, DNAJC6, IRGM, TMEM60, RRAS, AP1S2, IGFBP2, AMFR, PDGFA, LRRC2, ADAM23, MTSS1, PRSS50, NCOA5, NCAM1, GJA1,
LPAR6, STK35, DPPA3, LURAP1L, SLIT2, RLIM, MCF2, HNRNPF, SPP1, PPHLN1, HSPB1, DAB1, TPD52, UPP1, HCK, CYYR1, BCOR, NR0B1, SOX12, MOB2, CCNG2, CLMB, IMPACT, CRADD, LPAR4,
RCN1, ADH7, MYCL, SLC25A40, RHBDD2, STAG3, TM9SF3, NEFL, UNC5B, RELA, RPAP1, ANKRD6, NCOA3, FGFBP1, BAHCC1, CNTFR, FAM162A, GGPS1, RMND5B, ABCB1, HARS2, MICU1, KIAA2013, SUSD6, CLPB,
SNX13, BPHL, ACP6, OS9, THOC1, TIAM1, NECTIN3, PRSS8, FUT9, TYMP, LRRC28, POLD3, CYP1B1, DDX28, EMB, C9orf152, PTCH1, GADD45G, TRIB2, NGFR, PRMT8, FRAT2, KIF1B, ELOA, GJB3,
CCN1, PDLIM1, HEXB, CHCHD10, B3GNT7, NSMAF, SLC6A15, BTLA, VANGL1, CDK2AP2, CACHD1, IPMK, PHC1, LBR, HSDL2, IFITM1, TSPAN9, TMEM109, BMI1, SNAPC3, JARID2, SALL1, PMAIP1, RB1, IGF2BP2,
NTAN1, MICAL1, ZNF296, SLC25A36, GNG3, TUBB2B, MAP3K3, DUSP6, ETV5, IGF2, ABCG1, LAPTM4B, TMEM208, DNMT3L, ARL6IP5, SH3GL2, CDS1, CSRNP3, NIBAN2, NOTCH4, YIPF5, OOEP, PLPP1, KIT, CHMP2A,
DIDO1, FSCN1, ZSWIM1, SYNCRIP, ITPKA, TPRKB, SALL4, PARVB, TCL1A, IFITM2, PCNT, FCHO2, HDC, EEFSEC, LRRN4, SLC16A1, NEUROD1, GSTT1, SQSTM1, NOCT, CSNK1A1, MLEC, DCTN5, BANF1, HS6ST2,
PAX6, AKAP12, SLC39A4, ZNF22, OAS1, HMGN5, ENAH, SLC7A7, PPP1R10, DYNLT2, SOCS3, GBX2, TUBB4B, ASB1, ZWINT, ECHS1, PNPLA3, SLC7A3, MSANTD3, ANP32A, VLDLR, SPRY4, DUSP4, SFRP1, SUB1,
ITGA3, FIGNL1, DRC8, CALCA, SLC46A3, BCAT1, KAT6B, SHROOM3, STAT4, SCARB2, H1-2, ITFG2, POLR3GL, COL18A1, KCTD9, SOD2, CDX2, RBBP7, RHOB, DCUN1D3, ARRB1, EPHB4

Study: PMID:18700969
